Organism: Mus musculus
Source: Alliance of Genome Resources disease annotations
Evidence codes: IEA electronic annotation

Associated genes (52):
- Adcy9 (adenylate cyclase 9): implicated via orthology, IEA based on ADCY9 (Hsa) | marker via orthology, IEA based on Adcy9 (Rno)
- Bcl2 (B cell leukemia/lymphoma 2): marker via orthology, IEA based on Bcl2 (Rno)
- Cdhr3 (cadherin-related family member 3): implicated via orthology, IEA based on CDHR3 (Hsa)
- Chit1 (chitinase 1): implicated via orthology, IEA based on CHIT1 (Hsa) | marker via orthology, IEA based on CHIT1 (Hsa)
- Dennd1b (DENN domain containing 1B): implicated via orthology, IEA based on DENND1B (Hsa)
- Epx (eosinophil peroxidase): marker via orthology, IEA based on EPX (Hsa)
- Fas (Fas cell surface death receptor): marker via orthology, IEA based on Fas (Rno)
- Fasl (Fas ligand): marker via orthology, IEA based on Faslg (Rno)
- Gc (vitamin D binding protein): marker via orthology, IEA based on GC (Hsa)
- H2-D1 (histocompatibility 2, D region locus 1): implicated via orthology, IEA based on HLA-B (Hsa), HLA-C (Hsa)
- H2-Eb1 (histocompatibility 2, class II antigen E beta): implicated via orthology, IEA based on HLA-DRB1 (Hsa)
- H2-Eb2 (histocompatibility 2, class II antigen E beta2): implicated via orthology, IEA based on HLA-DRB1 (Hsa)
- H2-K1 (histocompatibility 2, K1, K region): implicated via orthology, IEA based on HLA-B (Hsa), HLA-C (Hsa)
- H2-L (histocompatibility 2, D region locus L): implicated via orthology, IEA based on HLA-B (Hsa), HLA-C (Hsa)
- H2-M10.1 (histocompatibility 2, M region locus 10.1): implicated via orthology, IEA based on HLA-B (Hsa), HLA-C (Hsa)
- H2-M10.2 (histocompatibility 2, M region locus 10.2): implicated via orthology, IEA based on HLA-B (Hsa), HLA-C (Hsa)
- H2-M10.4 (histocompatibility 2, M region locus 10.4): implicated via orthology, IEA based on HLA-B (Hsa), HLA-C (Hsa)
- H2-M2 (histocompatibility 2, M region locus 2): implicated via orthology, IEA based on HLA-B (Hsa), HLA-C (Hsa)
- H2-M3 (histocompatibility 2, M region locus 3): implicated via orthology, IEA based on HLA-B (Hsa), HLA-C (Hsa)
- H2-Q1 (histocompatibility 2, Q region locus 1): implicated via orthology, IEA based on HLA-B (Hsa), HLA-C (Hsa)
- H2-Q10 (histocompatibility 2, Q region locus 10): implicated via orthology, IEA based on HLA-B (Hsa), HLA-C (Hsa)
- H2-Q2 (histocompatibility 2, Q region locus 2): implicated via orthology, IEA based on HLA-B (Hsa), HLA-C (Hsa)
- H2-Q4 (histocompatibility 2, Q region locus 4): implicated via orthology, IEA based on HLA-B (Hsa), HLA-C (Hsa)
- H2-Q6 (histocompatibility 2, Q region locus 6): implicated via orthology, IEA based on HLA-B (Hsa), HLA-C (Hsa)
- H2-Q7 (histocompatibility 2, Q region locus 7): implicated via orthology, IEA based on HLA-B (Hsa), HLA-C (Hsa)
- H2-Q8 (histocompatibility 2, Q region locus 8): implicated via orthology, IEA based on HLA-B (Hsa), HLA-C (Hsa)
- H2-T23 (histocompatibility 2, T region locus 23): implicated via orthology, IEA based on HLA-B (Hsa), HLA-C (Hsa)
- Hpgds (hematopoietic prostaglandin D synthase): implicated via orthology, IEA based on HPGDS (Hsa)
- Ifngr2 (interferon gamma receptor 2): implicated via orthology, IEA based on IFNGR2 (Hsa)
- Il17a (interleukin 17A): marker via orthology, IEA based on IL17A (Hsa)
- Il17f (interleukin 17F): marker via orthology, IEA based on IL17F (Hsa)
- Il1rl1 (interleukin 1 receptor-like 1): implicated via orthology, IEA based on IL1RL1 (Hsa) | marker via orthology, IEA based on IL1RL1 (Hsa)
- Il33 (interleukin 33): implicated via orthology, IEA based on IL33 (Hsa)
- Il5 (interleukin 5): implicated via orthology, IEA based on Il5 (Rno)
- Il6 (interleukin 6): implicated via orthology, IEA based on IL6 (Hsa)
- Il7r (interleukin 7 receptor): marker via orthology, IEA based on IL7R (Hsa)
- Lrrc3c (leucine rich repeat containing 3C): implicated via orthology, IEA based on LRRC3C (Hsa)
- Ltc4s (leukotriene C4 synthase): implicated via orthology, IEA based on LTC4S (Hsa)
- Nos1 (nitric oxide synthase 1, neuronal): implicated via orthology, IEA based on NOS1 (Hsa)
- Nos2 (nitric oxide synthase 2, inducible): implicated via orthology, IEA based on NOS2 (Hsa)
- Npsr1 (neuropeptide S receptor 1): implicated via orthology, IEA based on NPSR1 (Hsa)
- Ormdl3 (ORM1-like 3 (S. cerevisiae)): implicated via orthology, IEA based on ORMDL3 (Hsa)
- Pde4d (phosphodiesterase 4D, cAMP specific): marker via orthology, IEA based on Pde4d (Rno)
- Pgap3 (post-GPI attachment to proteins 3): implicated via orthology, IEA based on PGAP3 (Hsa)
- Ptgdr (prostaglandin D receptor): implicated via orthology, IEA based on PTGDR (Hsa)
- Ptgdr2 (prostaglandin D2 receptor 2): implicated via orthology, IEA based on Ptgdr2 (Rno); IEA based on PTGDR2 (Hsa)
- Rnase2a (ribonuclease, RNase A family, 2A (liver, eosinophil-derived neurotoxin)): marker via orthology, IEA based on Rnase3 (Rno)
- Tbx21 (T-box 21): implicated via orthology, IEA based on TBX21 (Hsa)
- Tnc (tenascin C): implicated via orthology, IEA based on TNC (Hsa)
- Trpa1 (transient receptor potential cation channel, subfamily A, member 1): implicated via orthology, IEA based on Trpa1 (Rno)
- Trpv1 (transient receptor potential cation channel, subfamily V, member 1): implicated via orthology, IEA based on Trpv1 (Rno)
- Wdr36 (WD repeat domain 36): implicated via orthology, IEA based on WDR36 (Hsa)

Disease: allergic asthma
An extrinsic asthma that is characterized by symptoms that are triggered by an allergic reaction caused by inhaled allergens such as dust mite allergen, pet dander, pollen and mold. The disease has symptom coughing, has symptom wheezing, has symptom shortness of breath or has symptom rapid breathing, and has symptom chest tightness.
Identifier: DOID:9415
Synonyms: extrinsic asthma with acute exacerbation; extrinsic asthma with status asthmaticus
Parent terms: is a respiratory allergy; is a extrinsic asthma
